Gene list: TM2D1
Species: Homo sapiens
Database: Harmonizome dataset Pathway Commons Protein-Protein Interactions
Description: TM2 domain containing 1. The protein encoded by this gene is a beta-amyloid peptide-binding protein. It contains a structural module related to that of the seven transmembrane domain G protein-coupled receptor superfamily and known to be important in heterotrimeric G protein activation. Beta-amyloid peptide has been established to be a causative factor in neuron death and the consequent diminution of cognitive abilities observed in Alzheimer's disease. This protein may be a target of neurotoxic beta-amyloid peptide, and may mediate cellular vulnerability to beta-amyloid peptide toxicity through a G protein-regulated program of cell death. [provided by RefSeq, Dec 2008] (NCBI Entrez Gene Database, 83941)
Link: http://www.ncbi.nlm.nih.gov/gene/83941
Set type: interacting protein
Association: protein-protein associations from low-throughput or high-throughput protein-protein interaction data
Measurement: association by data aggregation

Genes (4):
- APP (amyloid beta precursor protein)
- ELAVL1 (ELAV like RNA binding protein 1)
- ONECUT1 (one cut homeobox 1)
- UBC (ubiquitin C)
